anogenital venereal wart
Xenopus tropicalis, Alliance of Genome Resources disease annotations

A viral infectious disease that results in infection located in skin of vagina, cervix, uterus, anus, penis, scrotum, mouth, or throat, has material basis in human papillomaviruses (types 6 and 11), which are transmitted by direct contact with the skin during oral, genital, or anal sex with an infected partner. The infection has symptom anogenital warts.

Identifier: DOID:11168
Synonyms: anogenital human papilloma virus infectious disease; anogenital warts; condyloma acuminatum; Condylomata Acuminata; Genital Wart; Genital Warts
Parent terms: is a vaginal disease; is a penile disease; is a anus disease; is a skin papilloma; is a Viral Sexually Transmitted Diseases
Evidence codes: IEA electronic annotation

Associated genes (26):
- ccl20 (C-C motif chemokine ligand 20): marker via orthology, IEA based on CCL20 (Hsa)
- ccl20.2 (C-C motif chemokine 20 gene 2): marker via orthology, IEA based on CCL20 (Hsa)
- ccl20a (C-C motif chemokine 20): marker via orthology, IEA based on CCL20 (Hsa)
- ctla4 (cytotoxic T-lymphocyte associated protein 4): marker via orthology, IEA based on CTLA4 (Hsa)
- foxp3 (forkhead box P3): marker via orthology, IEA based on FOXP3 (Hsa)
- il10 (interleukin 10): marker via orthology, IEA based on IL10 (Hsa)
- il12b (interleukin 12B): marker via orthology, IEA based on IL12B (Hsa)
- il6 (interleukin 6): marker via orthology, IEA based on IL6 (Hsa)
- LOC100485927 (toll-like receptor 2 type-2): marker via orthology, IEA based on TLR2 (Hsa)
- LOC100486059 (uncharacterized LOC100486059): marker via orthology, IEA based on PTPN6 (Hsa)
- LOC100495962 (toll-like receptor 8): marker via orthology, IEA based on TLR8 (Hsa)
- LOC116407943 (uncharacterized LOC116407943): marker via orthology, IEA based on IFNA6 (Hsa)
- LOC116408033 (interferon omega-1-like): marker via orthology, IEA based on IFNA6 (Hsa)
- myd88 (myeloid differentiation primary response 88): marker via orthology, IEA based on MYD88 (Hsa)
- pdcd1 (programmed cell death 1): marker via orthology, IEA based on PDCD1 (Hsa)
- ptpn11 (protein tyrosine phosphatase, non-receptor type 11): marker via orthology, IEA based on PTPN11 (Hsa)
- ptpn6 (protein tyrosine phosphatase non-receptor type 6): marker via orthology, IEA based on PTPN6 (Hsa)
- serpinf1 (serpin peptidase inhibitor, clade F (alpha-2 antiplasmin, pigment epithelium derived factor), member 1): marker via orthology, IEA based on SERPINF1 (Hsa)
- tgfb1 (transforming growth factor beta 1): marker via orthology, IEA based on TGFB1 (Hsa)
- tlr2 (toll like receptor 2): marker via orthology, IEA based on TLR2 (Hsa)
- tlr3 (toll like receptor 3): marker via orthology, IEA based on TLR3 (Hsa)
- tlr7 (toll like receptor 7): marker via orthology, IEA based on TLR7 (Hsa)
- tlr8 (toll like receptor 8): marker via orthology, IEA based on TLR8 (Hsa)
- tlr9 (toll like receptor 9): marker via orthology, IEA based on TLR9 (Hsa)
- tnf (tumor necrosis factor): marker via orthology, IEA based on TNF (Hsa)
- xilr1 (Ig-like receptor 1): marker via orthology, IEA based on NCR1 (Hsa)
